Organism: Macaca mulatta
Source: Gene Ontology annotations
Aspect: biological process
Evidence codes: IBA biological aspect of ancestor; IEA electronic annotation; ISS sequence or structural similarity

Genes annotated directly (2):
- PACSIN1 (protein kinase C and casein kinase substrate in neurons 1): involved in, IBA
- KHDC3L (KH domain containing 3 like, subcortical maternal complex member): involved in, ISS

Genes annotated directly: involved in, IEA (6):
- PTN (pleiotrophin)
- BMP5 (bone morphogenetic protein 5)
- BMP7 (bone morphogenetic protein 7)
- DAB2IP (DAB2 interacting protein)
- ALK (ALK receptor tyrosine kinase)
- COBL (cordon-bleu WH2 repeat protein)

GO term: positive regulation of dendrite development
Any process that activates or increases the frequency, rate or extent of dendrite development.
Identifier: GO:1900006
Parent terms: is a positive regulation of neuron projection development; is a regulation of dendrite development; is a positive regulation of developmental process
Regulates: positively regulates dendrite development
